Organism: Danio rerio
Source: Gene Ontology annotations
Aspect: biological process
Evidence codes: IBA biological aspect of ancestor; IEA electronic annotation

Genes annotated directly: involved in, IEA (6):
lipia, lipib, pld1a, pld1b, pld2, si:ch211-168k14.2

Genes annotated directly: involved in, IBA (8):
abhd4, abhd5b, abhd8a, dgkaa, dgki, dgkza, dgkzb, si:dkey-172j4.3

GO term: phosphatidic acid biosynthetic process
The chemical reactions and pathways resulting in the formation of phosphatidic acid, any derivative of glycerol phosphate in which both the remaining hydroxyl groups of the glycerol moiety are esterified with fatty acids.
Identifier: GO:0006654
Synonyms: phosphatidate biosynthesis; phosphatidic acid anabolism; phosphatidic acid biosynthesis; phosphatidic acid formation; phosphatidic acid synthesis
Parent terms: is a phosphatidic acid metabolic process; is a glycerophospholipid biosynthetic process
